# Acute myeloblastic leukemia with maturation

Organism: Homo sapiens
Source: Enrichr library Rare Diseases GeneRIF ARCHS4 Predictions
Set type: genes associated with a disease
Resource: https://www.ncbi.nlm.nih.gov/gene/about-generif

Genes (200):
MAP3K3, KLF13, GNAI2, GAK, TNIP1, NLRC5, LGALS9, GBP2, RNF19B, ELF4, BCL3, OGFR, ARHGAP30, AP5B1, IGF2R, EMILIN2, DNM2, DOCK8, HCLS1, PTPN6, DENND3, RP11-488L18.4, RAPGEF1, PIK3CD, SP1,
RIN3, SLC12A6, IKZF1, ITGAM, SPI1, PBX2, IRF1, HLA-E, ELL, UNC93B1, CLASRP, NCF4, TRIM25, PLCB2, WAS, HCK, EHD1, LILRB3, KDM6B, DCAF15, STK40, ADAR, DOCK2, PIM3, TLN1,
MED13L, CRTC2, IRF5, STX11, CFP, IL17RA, TGFB1, CD4, PLEK, ADCY7, CYTH1, SLC15A3, TLR4, FGR, CTSS, PPP1R18, PTK2B, ATP2A3, FMNL1, MGAT1, KHNYN, PARVG, PLEKHO2, RHOG, HELZ2,
TAP1, ABCC1, MYO1F, FURIN, TNFRSF1B, ZNF710, STAT5A, CSF2RB, TLR8, AMPD3, FOSL2, CCR1, VASP, PRMT2IP, ARAP1, SH3BP1, SYK, MCL1, ARHGEF2, STAT5B, SF1, NFKB1, IRAK3, SHKBP1, TEP1,
GPSM3, AKNA, GRK6, MAPKAPK2, FERMT3, LILRB2, UNC13D, NCF2, ADAM8, SUN2, TYK2, SIPA1, MYO9B, TBC1D2B, TNFAIP2, NRROS, RELB, BACH1, MACROH2A1, PLEKHO1, IL10RA, GNA15, RELT, CSK, SMCR8,
ARHGAP45, NOD2, TLR2, CSRNP1, PIK3R5, ADGRE5, ISY1-RAB43, OSCAR, TNFRSF14, GRK2, NFKB2, TCIRG1, ZNF592, LRCH4, SLC6A6, PRKCD, ARRB2, EHBP1L1, RAB35, VSIR, PIK3AP1, BTK, EFHD2, STXBP2, SMAP2,
GMIP, HLA-A, TMEM127, LCP2, LCP1, ITGAX, ZC3H12A, RPS6KA1, STAT6, MX2, ARHGAP27, TRAPPC10, FBRS, HLA-B, AOAH, PILRA, DOK3, NADK, LAPTM5, PPP6R1, THEMIS2, CYTH4, CHST11, XPO6, ARHGAP4,
WDR81, SBNO2, WIPF1, APOBR, LYN, APBB1IP, ARHGEF1, KDM2A, NBEAL2, RASSF5, PIK3CG, SIGLEC9, GRAMD1A, MYO1G, VAV1, MSN, PTPRE, MPEG1, TBXAS1, DENND4B, EML3, C5AR1, ADGRE2, NCKAP1L, MAN2B1
